# mitotic metaphase

Organism: Candida albicans SC5314
Source: Gene Ontology annotations
Aspect: biological process
Evidence codes: IMP mutant phenotype

The cell cycle phase, following prophase, during which chromosomes become aligned on the equatorial plate of the cell as part of a mitotic cell cycle.

Genes annotated directly (1):
- CDC20 (ubiquitin-protein transferase activating protein): acts upstream of or within, IMP PMID:21398510

Identifier: GO:0000089
Parent terms: is a metaphase; part of mitotic M phase
